Organism: Homo sapiens
Source: DSigDB
Evidence: PubChem bioassay activity

Targets (5):
- AR (androgen receptor): Ratio Potency (uM) 24.5412 uM; Potency 27.5357 uM
- NFE2L2 (NFE2 like bZIP transcription factor 2): Potency 48.5577 uM; Ratio Potency (uM) 54.4827 uM
- NR1I2 (nuclear receptor subfamily 1 group I member 2): Potency 35.4813 uM
- NR3C1 (nuclear receptor subfamily 3 group C member 1): Potency 48.9662 uM
- PPARG (peroxisome proliferator activated receptor gamma): Potency 7.7606 uM

Compound: Flufenacet
